# ciliary membrane

Organism: Homo sapiens
Source: Harmonizome dataset GO Cellular Component Annotations 2025
Set type: cellular component
Association: gene-cellular component associations from curated gene annotations
Measurement: association by literature curation

The portion of the plasma membrane surrounding a cilium. (Gene Ontology, GO_0060170)

Genes (41):
ADCY8, ARL13A, ARL13B, BBIP1, BBS1, BBS2, BBS4, BBS5, BBS7, BBS9, CASK, CNGA2, CNGA4, CNGB1, DRD1, DRD2, DRD5, EFCAB7, EVC, EVC2, GPR157, GPR161, GPR88, HHIP, MOSMO,
PKD1, PKD1L1, PTCH1, RHOD, SCNN1A, SEPTIN2, SHANK2, SHANK3, SMOX, SSTR3, TCTN2, TCTN3, TMEM17, TMEM231, TMEM67, TTC8

Link: http://amigo.geneontology.org/amigo/term/GO:0060170
